Organism: Homo sapiens
Source: Harmonizome dataset GO Molecular Function Annotations 2025
Set type: molecular function
Association: gene-molecular function associations from curated gene annotations
Measurement: association by literature curation

Genes (26):
ADA, ADA2, ADAD1, ADAD2, ADAR, ADARB1, ADARB2, AICDA, APOBEC1, APOBEC2, APOBEC3A_B, APOBEC3B, APOBEC3C, APOBEC3D, APOBEC3F, APOBEC3G, APOBEC3H, CDA, CDADC1, DCTD, GDA, GNPDA1, GNPDA2, LACC1, MAPDA,
RIDA

Gene list: deaminase activity
Catalysis of the removal of an amino group from a substrate, producing ammonia (NH3). (Gene Ontology, GO_0019239)
Link: http://amigo.geneontology.org/amigo/term/GO:0019239
